# Pentose and glucuronate interconversions

Organism: Homo sapiens
Source: miEAA, miRPathDB KEGG mature

microRNAs (3):
hsa-miR-376c-3p, hsa-miR-4645-3p, hsa-miR-6509-3p
